Organism: Homo sapiens
Source: Enrichr library Reactome 2022
Set type: genes taking part in a curated pathway
Resource: https://reactome.org/download-data

Genes (14):
AMER1, AXIN1, CSNK1A1, GSK3B, PPP2CA, PPP2CB, PPP2R1A, PPP2R1B, PPP2R5A, PPP2R5B, PPP2R5C, PPP2R5D, PPP2R5E, PROC

Gene set: APC Truncation Mutants Have Impaired AXIN Binding R-HSA-5467337
